Organism: Xenopus tropicalis
Source: Gene Ontology annotations
Aspect: molecular function
Evidence codes: IEA electronic annotation

Genes annotated directly (2):
- stt3b (STT3B, catalytic subunit of the oligosaccharyltransferase complex): enables, IEA
- stt3a (STT3A, subunit of the oligosaccharyltransferase complex (catalytic)): enables, IEA

GO term: oligosaccharyl transferase activity
Catalysis of the transfer of a oligosaccharyl group to an acceptor molecule, typically another carbohydrate or a lipid.
Identifier: GO:0004576
Synonyms: oligosaccharide transferase activity
Parent terms: is a hexosyltransferase activity
Child terms with annotated genes: dolichyl-diphosphooligosaccharide-protein glycotransferase activity (2)
